Gene list: KMRC2
Species: Homo sapiens
Database: Harmonizome dataset CCLE Cell Line Gene Expression Profiles
Description: cell line derived from kidney (Cancer Cell Line Encyclopedia)
Set type: cell line
Association: gene-cell line associations by differential expression of gene across cell lines
Measurement: gene expression by microarray

High expression (199):
PDGFB, UBA6, RNASET2, LOC100507560, ANGPTL4, PTER, ABLIM3, SEMA6A, GPX5, ADAMTSL3, CNOT11, CTSD, NDST1, CDK15, KCNJ15, HNF1B, BAX, LOC100505853, ENPEP, LOC100506498, SYNPO, GAL3ST1, DNM2, KLHDC7A, LOC100507487,
IKBIP, PDLIM7, LRRC61, TGFA, POU3F3, WSCD1, HABP2, LOC100126784, ESD, FPR1, LOC100506895, PTCHD4, IPO13, PDE11A, LINC00619, CLEC4E, FSTL3, GGTLC1, TRIM55, RTN4RL2, HHLA1, PFDN1, EDN1, NCKAP5, KCTD4,
PITPNM1, CPA6, PGRMC2, B3GNT4, RHBDF2, SPINK13, SLC15A4, FBXO17, ODAPH, TM4SF18, SLCO4C1, KCNU1, ZNF175, CHMP6, SUSD4, SLC16A3, AIF1L, RAD54B, PLPPR5, ADAMTS9-AS2, BHMT2, TNFAIP6, ARRDC3, COXFA4L2, ENTREP2,
HILPDA, HSF2BP, TNFSF10, VCAN, SEMA4B, RSU1, CIB1, FAM149A, RHOB, ARL4C, RAB42, HTRA4, SLC6A13, LOC100505841, ANKRD10, ZNF358, FLG, SEMA5B, MRC2, KMO, SLC2A1, COL7A1, BICC1, CMTM3, SMAD7,
LHB, B9D2, PORCN, TMEM44, OPN3, GPR108, LACTB, SLC17A3, PTPN14, LOC100499489, PFKP, AIG1, PARD3, YIF1B, LFNG, RTL3, OR5V1, FIBCD1, IL4I1, AATF, LINC00092, OPCML, RPS27L, KCNK3, P4HB,
DPP7, SACS, CA12, FABP6, CSHL1, ARSL, CASP16P, CMTM1, LNP1, DMGDH, SLC17A1, NTRK3, ITM2B, CFAP206, KNDC1, RIBC1, BBC3, GALNT14, CFAP96, RGS22, CST3, ADGRA3, SLCO4A1, SHISA2, TMEM185B,
RRAD, ISM1, LOXL2, FTSJ1, GRPR, CTNNA3, PHLDB1, ACKR3, WDR93, SMOX, PLEKHG4B, CXCL6, PLEKHA2, FOLR1, DEPP1, SNX7, TINAG, CGNL1, GET1, TAFA1, LOC100506813, LOC401317, NEDD4, ELFN2, NR3C1,
LOC729970, NFIL3, NR1H4, PSORS1C3, SMYD2, BTN3A2, NIT2, TMCC1, TNIP1, NEK6, FKBP8, AK4, MIOX, RELN, KCNJ16, JPT2, CNDP2, JOSD2, IFT25, ZNF395, BEND7, EGLN3, AP1S3, PTPA

Low expression (192):
TMEM42, AGTRAP, TTPA, NTF3, MFN2, DACH2, RBSN, STX16, PDIK1L, MOG, VHL, TMEM225, TTLL13, ZNF493, CHCHD10, ZNF518A, LPA, PBRM1, SNRK, GCAT, MROH1, ZNF501, INIP, USP11, CEP85,
BICRA, VPS13D, MUC17, H2BC13, KIAA0586, LILRA1, L2HGDH, LZIC, NT5C1A, LINC00477, LDLR, GRK4, CCDC85C, IFNA10, KIAA0087, GK5, RSPH4A, CBX4, RCOR1, CDKN2B-AS1, MMP12, LOC100507537, RALGAPA1, PPFIA1, XKR6,
PRDM2, CLASP2, RAB2B, MYD88, UBQLN1, ARHGAP25, RIPPLY1, NICOL1, CLCN6, ZNF677, DISP2, IGSF6, BTN1A1, PRDX2, ZFYVE26, PRRT3, SLC22A3, PHACTR4, ZNF90, LOC100130357, HIF1A, AADAC, GLMP, LRRC14, PPIEL,
LGALS13, ZNF615, USP4, ISX, ZNF589, IFI30, COQ6, EIF4G3, RNF20, GFOD1, NOL9, ANGEL1, PYCR1, FBXO6, CROCCP2, UBR4, BAZ2B, LINC00339, PROM1, FUOM, KIAA2013, OSTCP1, ARHGAP36, PANK4, PUM1,
DCAF7, CEP104, EAF1, MGARP, SPMAP1, RGS7BP, SLC25A25, RAPGEFL1, INPP5F, TAFA4, CPSF2, TGM1, KLHL18, WDR89, YLPM1, ANGPTL1, HRH4, CCNK, SDR39U1, STRN3, NEK4, EIF1B, ZNF514, PCDHA6, NCBP1,
TEDDM1, UBN1, SYTL5, ARID1A, SLMAP, PHGDH, ZDHHC18, CTXN3, LPCAT3, KLRF1, DCP1A, PNLIPRP3, RAD51B, SAMD3, PXYLP1, GREM1, EWSAT1, TENT5D, F13B, RAD54L2, ALKBH1, CECR3, GOT1L1, STK26, GBA2,
FANCD2, TECPR2, LOC440704, FBXO33, CHD2, SAMD13, PPP1R8, PPP2R3B, RBM25, MAML3, H1-0, FANCM, STMN1, PDPK1, AGO1, ZBTB8B, SHISA8, UROC1, MTMR1, RNF217-AS1, SLC68A1, NFATC2IP, ZNF585B, AGTR2, NOVA1,
METTL3, CD9, ARHGEF3, MGA, RNF38, BRF1, SSU72, GTPBP10, LMTK2, TSHR, LAG3, MTOR, PON1, LINC00189, MIIP, RAB30, ANKS1A
